Organism: Mus musculus
Source: miEAA, NPInter mature

microRNAs (1):
- mmu-miR-7061-3p

microRNA set: NONMMUG041258
